Organism: Homo sapiens
Source: DisGeNET, all sources
Class: Disease or Syndrome

Score 0.1 to 0.3 (1):
- NOS3 (nitric oxide synthase 3)

Score below 0.1, mostly text-mined (53):
- LEP (leptin)
- GIP (gastric inhibitory polypeptide)
- IGF1 (insulin like growth factor 1)
- ACHE (acetylcholinesterase (Yt blood group))
- APOC3 (apolipoprotein C3)
- BCL2 (BCL2 apoptosis regulator)
- BLVRB (biliverdin reductase B)
- TSPO (translocator protein)
- CD36 (CD36 molecule (CD36 blood group))
- ECHS1 (enoyl-CoA hydratase, short chain 1)
- FAT1 (FAT atypical cadherin 1)
- FGF1 (fibroblast growth factor 1)
- FOXO1 (forkhead box O1)
- GH1 (growth hormone 1)
- GHR (growth hormone receptor)
- GIPR (gastric inhibitory polypeptide receptor)
- MCHR1 (melanin concentrating hormone receptor 1)
- NR3C1 (nuclear receptor subfamily 3 group C member 1)
- GTF2H1 (general transcription factor IIH subunit 1)
- IKBKB (inhibitor of nuclear factor kappa B kinase subunit beta)
- INS (insulin)
- PDX1 (pancreatic and duodenal homeobox 1)
- IRS1 (insulin receptor substrate 1)
- LHB (luteinizing hormone subunit beta)
- LPL (lipoprotein lipase)
- NFKB1 (nuclear factor kappa B subunit 1)
- POMC (proopiomelanocortin)
- PPARA (peroxisome proliferator activated receptor alpha)
- PRKAA1 (protein kinase AMP-activated catalytic subunit alpha 1)
- PRKAA2 (protein kinase AMP-activated catalytic subunit alpha 2)
- PRKAB1 (protein kinase AMP-activated non-catalytic subunit beta 1)
- RAP1A (RAP1A, member of RAS oncogene family)
- RELA (RELA proto-oncogene, NF-kB subunit)
- REN (renin)
- RPS6KB1 (ribosomal protein S6 kinase B1)
- SREBF1 (sterol regulatory element binding transcription factor 1)
- SYT1 (synaptotagmin 1)
- SQSTM1 (sequestosome 1)
- BCL10 (BCL10 immune signaling adaptor)
- KHDRBS1 (KH RNA binding domain containing, signal transduction associated 1)
- PPARGC1A (PPARG coactivator 1 alpha)
- SIRT3 (sirtuin 3)
- SIRT1 (sirtuin 1)
- NUP62 (nucleoporin 62)
- RABGEF1 (RAB guanine nucleotide exchange factor 1)
- DCTN4 (dynactin subunit 4)
- TERF2IP (TERF2 interacting protein)
- GPAM (glycerol-3-phosphate acyltransferase, mitochondrial)
- GORASP1 (golgi reassembly stacking protein 1)
- WNK1 (WNK lysine deficient protein kinase 1)
- FTO (FTO alpha-ketoglutarate dependent dioxygenase)
- NLRP3 (NLR family pyrin domain containing 3)
- MOGAT1 (monoacylglycerol O-acyltransferase 1)

Disease: Overnutrition
UMLS: C1257763
